Hashimoto Disease
Homo sapiens, Rat Genome Database disease ontology annotations

Chronic autoimmune thyroiditis, characterized by the presence of high serum thyroid AUTOANTIBODIES; GOITER; and HYPOTHYROIDISM.

Identifier: DOID:9007355
Synonyms: chronic lymphocytic thyroiditis; Hashimoto's disease; Hashimoto's Struma; Hashimoto's syndrome; Hashimoto Struma; Hashimoto Syndrome
Parent terms: is a autoimmune thyroiditis; is a Chronic Thyroiditis
Child terms with annotated genes: Autoimmune Hypothyroidism (1)
Evidence codes: EXP inferred from experiment; IAGP association of genotype and phenotype; IDA direct assay; IEP expression pattern; IMP mutant phenotype; ISO sequence orthology

Genes annotated directly (22):
- CD40 (CD40 molecule): IEP PMID:17558708
- CD40LG (CD40 ligand): IEP PMID:17558708
- CAT (catalase): IEP PMID:20204550
- TNFRSF8 (TNF receptor superfamily member 8): EXP from CTD PMID:16372246
- TG (thyroglobulin): EXP from CTD PMID:30373627; IDA PMID:14636875; IMP PMID:21559421; 1 more
- TSHR (thyroid stimulating hormone receptor): IAGP PMID:22673349
- IL6 (interleukin 6): EXP from CTD PMID:16372246; IAGP PMID:21235536
- IL6R (interleukin 6 receptor): EXP from CTD PMID:16372246
- HLA-DRB1 (major histocompatibility complex, class II, DR beta 1): susceptibility, IAGP PMID:19254248
- HLA-DQA1 (major histocompatibility complex, class II, DQ alpha 1): susceptibility, IAGP PMID:19254248
- FAS (Fas cell surface death receptor): severity, IEP PMID:15242568
- MBL2 (mannose binding lectin 2): susceptibility, IAGP PMID:22360648
- BANK1 (B cell scaffold protein with ankyrin repeats 1): susceptibility, IAGP PMID:24127308
- IFNG (interferon gamma): severity, IAGP PMID:16820703
- CTLA4 (cytotoxic T-lymphocyte associated protein 4): IAGP from ClinVar PMID:25741868 | susceptibility, IAGP PMID:18752454
- PTPN22 (protein tyrosine phosphatase non-receptor type 22): IAGP PMID:15719322
- TNFSF8 (TNF superfamily member 8): EXP from CTD PMID:16372246
- ICAM1 (intercellular adhesion molecule 1): IEP PMID:7626551
- HSPD1 (heat shock protein family D (Hsp60) member 1): IEP PMID:9161695
- PSMB9 (proteasome 20S subunit beta 9): IEP PMID:19924240
- C1S (complement C1s): EXP from CTD PMID:11390518
- HLA-DQB1 (major histocompatibility complex, class II, DQ beta 1): susceptibility, IAGP PMID:19254248; IAGP PMID:8157715

Shown not to apply (2):
- ESR2 (estrogen receptor 2): no association, IAGP PMID:11180758
- TG : no association, IAGP PMID:18656705
